# actomyosin contractile ring

Organism: Homo sapiens
Source: Harmonizome dataset COMPARTMENTS Curated Protein Localization Evidence Scores
Set type: cellular component
Association: protein-cellular component associations by integrating evidence from manual literature curation
Measurement: association by literature curation

A cytoskeletal structure composed of actin filaments and myosin that forms beneath the plasma membrane of many cells, including animal cells and yeast cells, in a plane perpendicular to the axis of the spindle, i.e. the cell division plane. Ring contraction is associated with centripetal growth of the membrane that divides the cytoplasm of the two daughter cells. In animal cells, the contractile ring is located inside the plasma membrane at the location of the cleavage furrow. In budding fungal cells, e.g. mitotic S. cerevisiae cells, the contractile ring forms beneath the plasma membrane at the mother-bud neck before mitosis. (Gene Ontology, GO_0005826)

Genes (5):
- MAEA (macrophage erythroblast attacher, E3 ubiquitin ligase)
- ANLN (anillin, actin binding protein)
- MYH9 (myosin heavy chain 9)
- PSTPIP1 (proline-serine-threonine phosphatase interacting protein 1)
- MYH2 (myosin heavy chain 2)
